Organism: Homo sapiens
Source: Enrichr library GO Biological Process 2026
Set type: genes annotated to a Gene Ontology biological process
Resource: http://www.geneontology.org/

Genes (9):
ATP6AP2, BMPR1A, CD200, CD46, LGALS9, PTGS2, SERPINF2, THBS1, XCL1

Gene list: Positive Regulation of Transforming Growth Factor Beta Production (GO:0071636)
